Organism: Homo sapiens
Source: Harmonizome dataset CCLE Cell Line Gene Mutation Profiles
Set type: cell line
Association: gene-cell line associations by mutation of gene in cell line
Measurement: gene mutation by hybrid capture sequencing

Genes (430):
AAK1, ABI1, ABL2, ACVR2A, ADAM18, ADAM28, ADAMTS18, ADAMTS19, ADAMTS20, ADARB2, ADCK5, ADGRG4, ADHFE1, AFF4, AKAP12, AKAP9, ALPK1, ALPK3, AMHR2, AMZ2, APC, ARFGEF1, ARHGAP26, ARHGAP29, ARHGEF10,
ARHGEF7, ARID1A, ARNT, ASTN1, ATP11A, ATP13A5, ATP8B1, ATR, ATRX, AURKC, BAG4, BAP1, BCAR1, BCR, BLM, BMF, BRAF, BRCA2, BRIP1, BRSK2, CACNA1F, CAMK1, CAMK1D, CARD14, CASK,
CASP10, CASP6, CCND3, CDC42, CDC5L, CDK11B, CDK14, CDK3, CDKL3, CDKL5, CDX2, CEBPA, CEP43, CHD8, CHEK2, CIC, CLK1, CLK4, CLTC, CLTCL1, CNTN1, CNTN6, CNTRL, COQ8A, CREB3L2,
CRTC1, CRYBG1, CSF3, CSK, CSMD3, CSNK1A1L, CTBP1, CTBP2, CTDSPL, CXCR4, CYB5R4, CYP17A1, CYP2B6, DACH1, DCLK1, DCLK2, DCLK3, DDB2, DGKB, DNAH8, DOCK3, DST, DYRK1A, DYRK1B, DYRK3,
EDN1, EEF2K, EGF, EIF3H, EIF4B, EIF4G1, ELK1, ELL, EML4, EP300, EPHA2, EPHA4, EPHA6, EPHA7, EPHA8, EPHB4, EPHB6, ERBB4, ERCC2, ETV1, ETV6, EXT1, FANCA, FAS, FBN1,
FBN2, FER, FEV, FGFR2, FGFR3, FGR, FIP1L1, FLI1, FLNA, FLNC, FLT3, FLT4, FMN2, FN1, FNBP1, FNTA, FOXO3, FOXO4, FOXP1, GAK, GAS7, GATA2, GH1, GLG1, GLI2,
GLYAT, GNAS, GRIA3, GRIN2A, GRIN2B, GRK5, GRK7, GUCY2C, HAPLN1, HDAC1, HDLBP, HERC2, HIPK4, HMMR, HNF1A, HNF1B, HOXA11, HSP90AB1, IDH2, IL1R1, IL2RA, ILK, ING1, IRAK4, IRS1,
ITGB1, ITIH6, ITPR2, JAG1, JAG2, JAK1, JAZF1, JUNB, KDM5A, KDM6A, KLK7, KMT2A, KMT2C, KTN1, LAMA1, LATS1, LDLR, LHFPL6, LIMK1, LRGUK, LRP1, LRP1B, LRRC2, LRRK2, LTK,
MAML1, MAML2, MAML3, MAP3K1, MAP3K10, MAP3K14, MAP3K20, MAP3K4, MAP3K5, MAP3K7, MAP3K8, MAP4K4, MAPK10, MAPK11, MAPK14, MAPK15, MAPK4, MAPKAPK3, MAPKBP1, MAST3, MAST4, MECOM, MET, MGA, MINK1,
MITF, MLH1, MLLT6, MMP2, MN1, MSH3, MSH6, MTMR11, MYH1, MYH10, MYH11, MYH9, MYLK, MYO18B, MYT1, NACA, NCAM1, NCOA3, NEK11, NEK3, NF1, NFATC1, NFIA, NFKBIA, NIPBL,
NKD2, NLRP1, NOS2, NOS3, NOTCH1, NOTCH3, NOTCH4, NPAT, NPR1, NPR2, NPRL2, NR1H2, NR1H3, NRAS, NRBP1, NSD1, NTRK3, NUP98, NUTM1, OMD, P4HB, PALB2, PARP9, PAX3, PAXIP1,
PCDH15, PCM1, PCNA, PDCD1, PDCD11, PDE4DIP, PDGFRA, PDIK1L, PDK4, PEAK1, PI4KA, PIK3C2A, PIK3C2G, PIK3CA, PIK3CB, PIK3R1, PIKFYVE, PIP4K2C, PKHD1, PLCG1, PLCG2, PLK2, PLK3, PMS1, POMK,
PORCN, PPARGC1A, PRKAA2, PRKCZ, PRKDC, PRKG1, PTCH1, PTCH2, PTEN, PTGS2, PTK7, PTPRC, PTPRD, PXDN, RAD50, RANBP9, RAPGEF2, RASGRF2, RBL2, RBM15, RCBTB2, RELA, RGL2, RGL3, RGS22,
RHPN2, RICTOR, RIF1, RIMS2, RIPK4, RNASEL, RNF130, ROBO1, ROBO2, ROCK1, RPL22, RPS6KA3, RPS6KC1, RPS6KL1, RRM2, RUNX1T1, RYK, SACS, SCYL2, SEPTIN6, SETDB1, SIK3, SIRAL2, SLC29A1, SLCO4A1,
SLK, SMAD7, SMARCA4, SMC2, SMG1, SMURF1, SNAPC5, SNX19, SOX10, SP1, SPEN, SPTAN1, SRPK1, STAG3, STAR, STARD3, STAT6, STK11, STK16, STK31, STRADA, STRADB, SULF1, TAF1, TAOK3,
TEK, TENM1, TERT, TEX14, TFDP1, TGFBR1, TGFBR2, TLE1, TLK1, TLK2, TLN1, TLR3, TLR7, TMEM200A, TNFRSF9, TNK2, TNKS2, TOP2A, TOX, TP53RK, TP63, TPR, TRIM28, TRIM33, TRIO,
TRPM6, TRPM8, TRPS1, TRRAP, TSC2, TSSK4, TTK, TTN, TWF1, TYK2, TYRO3, ULK2, UNC13C, UNC79, URB2, USP6, VDAC1, VEGFC, VPS13B, WAS, WRN, WT1, XIAP, XPA, ZAP70,
ZBTB16, ZNF423, ZNF497, ZNF608, ZNF668

Gene list: HEC151
cell line derived from endometrium (Cancer Cell Line Encyclopedia)
